regulation of mitotic spindle assembly
Homo sapiens, Harmonizome dataset GO Biological Process Annotations 2015

Link: http://amigo.geneontology.org/amigo/term/GO:1901673
Set type: biological process

Genes (11):
- CHMP5 (charged multivesicular body protein 5)
- TPR (translocated promoter region, nuclear basket protein)
- CHMP1B (charged multivesicular body protein 1B)
- CHMP2B (charged multivesicular body protein 2B)
- PLK1 (polo like kinase 1)
- CHMP2A (charged multivesicular body protein 2A)
- PDCD6IP (programmed cell death 6 interacting protein)
- VPS4B (vacuolar protein sorting 4 homolog B)
- CHMP1A (charged multivesicular body protein 1A)
- CHMP4C (charged multivesicular body protein 4C)
- CHMP4B (charged multivesicular body protein 4B)
